GO term: precorrin-2 dehydrogenase activity
Species: Saccharomyces cerevisiae S288C
Database: Gene Ontology annotations
Description: Catalysis of the reaction: NAD+ + precorrin-2 = 2 H+ + NADH + sirohydrochlorin.
Identifier: GO:0043115
Synonyms: 1,3-dimethyluroporphyrinogen III dehydrogenase activity; dihydrosirohydrochlorin dehydrogenase activity
Parent terms: is a oxidoreductase activity, acting on the CH-CH group of donors, NAD or NADP as acceptor
Aspect: molecular function
Evidence codes: IBA biological aspect of ancestor; IDA direct assay; IEA electronic annotation; RCA reviewed computational analysis

Genes annotated directly (1):
- MET8 (bifunctional precorrin-2 dehydrogenase/sirohydrochlorin ferrochelatase MET8): enables, IDA PMID:10051442; IDA PMID:11980703; IEA; IBA; 2 more
